# late endosome membrane

Organism: Homo sapiens
Source: Harmonizome dataset COMPARTMENTS Curated Protein Localization Evidence Scores
Set type: cellular component
Association: protein-cellular component associations by integrating evidence from manual literature curation
Measurement: association by literature curation

The lipid bilayer surrounding a late endosome. (Gene Ontology, GO_0031902)

Genes (59):
- VPS33B (VPS33B late endosome and lysosome associated)
- ATG9A (autophagy related 9A)
- VPS11 (VPS11 core subunit of CORVET and HOPS complexes)
- VPS18 (VPS18 core subunit of CORVET and HOPS complexes)
- MARCHF1 (membrane associated ring-CH-type finger 1)
- VAMP8 (vesicle associated membrane protein 8)
- MITD1 (microtubule interacting and trafficking domain containing 1)
- CD63 (CD63 molecule)
- MCOLN1 (mucolipin TRP cation channel 1)
- MICALL1 (MICAL like 1)
- PMEL (premelanosome protein)
- HLA-DRB5 (major histocompatibility complex, class II, DR beta 5)
- TSG101 (tumor susceptibility 101)
- IFITM3 (interferon induced transmembrane protein 3)
- LAMTOR3 (late endosomal/lysosomal adaptor, MAPK and MTOR activator 3)
- LAMTOR2 (late endosomal/lysosomal adaptor, MAPK and MTOR activator 2)
- LAMTOR1 (late endosomal/lysosomal adaptor, MAPK and MTOR activator 1)
- LAMTOR5 (late endosomal/lysosomal adaptor, MAPK and MTOR activator 5)
- LAMTOR4 (late endosomal/lysosomal adaptor, MAPK and MTOR activator 4)
- ARL8A (ARF like GTPase 8A)
- ARL8B (ARF like GTPase 8B)
- STARD3 (StAR related lipid transfer domain containing 3)
- HLA-DRA (major histocompatibility complex, class II, DR alpha)
- TMEM106B (transmembrane protein 106B)
- RILP (Rab interacting lysosomal protein)
- HLA-DRB4 (major histocompatibility complex, class II, DR beta 4)
- HLA-DRB1 (major histocompatibility complex, class II, DR beta 1)
- TMEM59 (transmembrane protein 59)
- LAMP2 (lysosome associated membrane protein 2)
- NDFIP2 (Nedd4 family interacting protein 2)
- TICAM2 (TIR domain containing adaptor molecule 2)
- HLA-DMA (major histocompatibility complex, class II, DM alpha)
- VPS37A (VPS37A subunit of ESCRT-I)
- SLC29A3 (solute carrier family 29 member 3)
- VTI1B (vesicle transport through interaction with t-SNAREs 1B)
- STARD3NL (STARD3 N-terminal like)
- VPS39 (VPS39 subunit of HOPS complex)
- HLA-DRB3 (major histocompatibility complex, class II, DR beta 3)
- TMEM165 (transmembrane protein 165)
- CLCN3 (Cl-/H+ antiporter 3)
- RAB27A (RAB27A, member RAS oncogene family)
- SNF8 (SNF8 subunit of ESCRT-II)
- RHOB (ras homolog family member B)
- RAB27B (RAB27B, member RAS oncogene family)
- SLC11A1 (solute carrier family 11 member 1)
- SLC11A2 (solute carrier family 11 member 2)
- SLC9A9 (solute carrier family 9 member A9)
- ANXA8L1 (annexin A8 like 1)
- PIKFYVE (phosphoinositide kinase, FYVE-type zinc finger containing)
- VAMP7 (vesicle associated membrane protein 7)
- ANXA8 (annexin A8)
- FIG4 (FIG4 phosphoinositide 5-phosphatase)
- ANXA6 (annexin A6)
- ANXA2 (annexin A2)
- RNF13 (ring finger protein 13)
- VAC14 (VAC14 component of PIKFYVE complex)
- CYB561A3 (cytochrome b561 family member A3)
- SPPL2A (signal peptide peptidase like 2A)
- STX8 (syntaxin 8)
